# TMEM37

Organism: Homo sapiens
Source: miEAA, miRTarBase mature

microRNAs (21):
- hsa-miR-125a-3p
- hsa-miR-3126-5p
- hsa-miR-421
- hsa-miR-4272
- hsa-miR-4510
- hsa-miR-4533
- hsa-miR-4697-3p
- hsa-miR-4709-5p
- hsa-miR-4747-5p
- hsa-miR-505-3p
- hsa-miR-5196-5p
- hsa-miR-552-3p
- hsa-miR-5702
- hsa-miR-6127
- hsa-miR-6129
- hsa-miR-6130
- hsa-miR-6133
- hsa-miR-6716-5p
- hsa-miR-6834-5p
- hsa-miR-6875-5p
- hsa-miR-7159-5p
